Organism: Homo sapiens
Source: LncTarD

Targets, other relation (2):
- DHX9 (DExH-box helicase 9): Cervical cancer, interact with protein, cell invasion(-);angiogenesis(-); PMID 30518908
- MDM2 (MDM2 proto-oncogene): Cervical cancer, interact with protein, cell invasion(-);angiogenesis(-); PMID 30518908

Regulator (lncRNA or gene): AL589986.2 (cervical cancer associated DHX9 suppressive transcript)
